GO term: regulation of calcineurin-NFAT signaling cascade
Species: Homo sapiens
Database: Gene Ontology annotations
Description: Any process that modulates the frequency, rate or extent of the calcineurin-NFAT signaling cascade.
Identifier: GO:0070884
Synonyms: regulation of calcineurin-NFAT signalling cascade
Parent terms: is a regulation of calcineurin-mediated signaling
Regulates: regulates calcineurin-NFAT signaling cascade
Child terms with annotated genes: negative regulation of calcineurin-NFAT signaling cascade (12); positive regulation of calcineurin-NFAT signaling cascade (20)
Aspect: biological process
Evidence codes: IBA biological aspect of ancestor; IEA electronic annotation; IMP mutant phenotype; ISS sequence or structural similarity

Genes annotated directly (5):
- CHP2 (calcineurin like EF-hand protein 2): involved in, IEA
- PLCG2 (phospholipase C gamma 2): acts upstream of or within, ISS (occurs in dendritic cell; part of cellular response to lectin)
- EFHB (EF-hand domain family member B): involved in, IMP PMID:30481768; IBA
- CHP1 (calcineurin like EF-hand protein 1): involved in, IEA
- CLEC7A (C-type lectin domain containing 7A): acts upstream of or within, ISS (occurs in dendritic cell; part of response to yeast)

Further genes annotated to more specific terms (29):
AKAP5, C10orf71, MYOZ1, PPP3R2, IGF1, PTBP1, ATP2B4, LMCD1, MYOZ2, HOMER3, PPP3CA, PPP3R1, CHERP, SLC9A1, CAMTA1, LACRT, TNF, CIB1, ACTN3, FHL2, AKAP6, PPP3CC, DYRK2, RCAN1, HOMER2,
PRNP, SPPL3, GSK3B, PPP3CB
